Organism: Xenopus laevis
Source: Gene Ontology annotations
Aspect: biological process
Evidence codes: IMP mutant phenotype

Genes annotated directly (1):
- dvl2.L (dishevelled segment polarity protein 2 L homeolog): acts upstream of or within, IMP PMID:11493574; IMP PMID:12421719; IMP PMID:8939601

Further genes annotated to more specific terms (17):
c2h2orf49.L, erbb4.L, fzd7.L, fzd7.S, gpr4l.L, mak.L, nphp3.L, otx2.S, prickle1.L, prickle1.S, sdc4.L, sdc4.S, septin7.L, vangl2.L, vangl2.S, wdpcp.L, wnt11b.L

GO term: convergent extension
The morphogenetic process in which an epithelium narrows along one axis and lengthens in a perpendicular axis.
Identifier: GO:0060026
Parent terms: is a morphogenesis of an epithelium
Child terms with annotated genes: convergent extension involved in gastrulation (16); convergent extension involved in axis elongation (2)
